Organism: Homo sapiens
Source: DisGeNET, all sources
Class: Laboratory Procedure

Score 0.1 to 0.3 (41):
- CAST (calpastatin)
- CPS1 (carbamoyl-phosphate synthase 1)
- GPT (glutamic--pyruvic transaminase)
- FADS1 (fatty acid desaturase 1)
- ABCB4 (ATP binding cassette subfamily B member 4)
- SERPINA1 (serpin family A member 1)
- PTCH1 (patched 1)
- STRN (striatin)
- TM4SF4 (transmembrane 4 L six family member 4)
- BRAP (BRCA1 associated protein)
- ABCB11 (ATP binding cassette subfamily B member 11)
- DLG5 (discs large MAGUK scaffold protein 5)
- FADS2 (fatty acid desaturase 2)
- CREB5 (cAMP responsive element binding protein 5)
- MARF1 (meiosis regulator and mRNA stability factor 1)
- DEPDC5 (DEP domain containing 5, GATOR1 subcomplex subunit)
- GREB1 (growth regulating estrogen receptor binding 1)
- CHL1 (cell adhesion molecule L1 like)
- TRAFD1 (TRAF-type zinc finger domain containing 1)
- NMNAT2 (nicotinamide nucleotide adenylyltransferase 2)
- CUX2 (cut like homeobox 2)
- PANX1 (pannexin 1)
- PHGDH (phosphoglycerate dehydrogenase)
- SHROOM3 (shroom family member 3)
- GPAM (glycerol-3-phosphate acyltransferase, mitochondrial)
- EFHD1 (EF-hand domain family member D1)
- PNPLA3 (patatin like domain 3, 1-acylglycerol-3-phosphate O-acyltransferase)
- AKNA (AT-hook transcription factor)
- ZDHHC18 (zDHHC palmitoyltransferase 18)
- PIK3AP1 (phosphoinositide-3-kinase adaptor protein 1)
- ZNF827 (zinc finger protein 827)
- CDCP2 (CUB domain containing protein 2)
- JAZF1 (JAZF zinc finger 1)
- ST6GALNAC3 (ST6 N-acetylgalactosaminide alpha-2,6-sialyltransferase 3)
- HECTD4 (HECT domain E3 ubiquitin protein ligase 4)
- RABL3 (RAB, member of RAS oncogene family like 3)
- LINC01016 (long independently transcribed non-coding RNA 1016)
- LINC01811 (long independently transcribed non-coding RNA 1811)
- LINC01411 (long independently transcribed non-coding RNA 1411)
- LINC02334 (long independently transcribed non-coding RNA 2334)
- MMADHC-DT (MMADHC divergent transcript)

Disease: Alanine aminotransferase measurement
UMLS: C0201836
